integral component of mitochondrial inner membrane (GO:0031305)
Caenorhabditis elegans, WormEnrichr library GO Cellular Component 2018

Set type: genes annotated to a Gene Ontology cellular component

Genes (17):
C14C10.1, C33F10.12, coq-2, dnj-9, emre-1, F01G4.6, haf-1, let-721, mcu-1, mpc-1, mpc-2, T05F1.8, timm-17B.1, timm-17B.2, timm-23, W04C9.2, Y53F4B.14
